Organism: Bos taurus
Source: Gene Ontology annotations
Aspect: cellular component
Evidence codes: IBA biological aspect of ancestor; IEA electronic annotation; ISS sequence or structural similarity

Genes annotated directly (12):
- APC (APC regulator of WNT signaling pathway): colocalizes with, IBA
- APC2 (APC regulator of WNT signaling pathway 2): colocalizes with, IEA
- ARHGAP18 (Rho GTPase activating protein 18): part of, IEA
- BICD1 (BICD cargo adaptor 1): colocalizes with, IEA
- CIMAP1D (CIMAP1 family member D): is active in, IBA | located in, IEA
- CYLD (CYLD lysine 63 deubiquitinase): colocalizes with, ISS
- ENKD1 (enkurin domain containing 1): is active in, IBA | located in, ISS
- MAP10: is active in, IBA | located in, ISS; IEA
- MTUS2: colocalizes with, IEA
- REEP2 (receptor accessory protein 2): is active in, IBA | located in, ISS
- SNPH (syntaphilin): is active in, IBA | located in, IEA
- TPT1 (tumor protein, translationally-controlled 1): located in, ISS (exists during mitotic cell cycle)

Genes annotated directly: located in, IEA (12):
- TUBG1 (tubulin gamma 1)
- FHDC1 (FH2 domain containing 1)
- A0AAA9SGM6
- SPACA9 (sperm acrosome associated 9)
- FAM161B (FAM161 centrosomal protein B)
- SCTR (secretin receptor)
- GRAMD2B (GRAM domain containing 2B)
- TUBA1A (tubulin, alpha 1a)
- CLMP (CXADR like membrane protein)
- HID1 (HID1 domain containing)
- TUBA1B (tubulin, alpha 1b)
- TUBG2 (tubulin gamma 2)

Genes annotated directly: located in, ISS (6):
ARL3, BIRC5, DCXR, SELENOS, SERP1, TMEM214

Genes annotated directly: is active in, IBA (6):
- GTSE1 (G2 and S-phase expressed 1)
- MAPRE1
- MAPRE2
- REEP4 (receptor accessory protein 4)
- DYNC1H1
- CFAP96 (cilia and flagella associated protein 96)

Further genes annotated to more specific terms (56):
CFAP68, CFAP210, PACRG, SPAG8, NME7, CFAP126, ENKUR, SAXO1, CIMIP2B, TEKT2, PIERCE1, MISP, CFAP107, CFAP95, TUBB4B, KIF9, PIERCE2, CIMIP2C, CFAP144, TEKT5, TEKT1, SPMIP9, IFT70B, SPMIP11, SAXO4,
CFAP45, CFAP161, EFHC1, RIBC1, TEKTL1, CFAP20, CFAP52, SPMIP10, CEP162, RIBC2, ARL6, SPMIP8, CFAP141, IFT70A, EFHC2, CFAP90, TEKT4, CFAP77, FAM161A, CFAP53, CFAP276, KIF18B, MAPRE3, CFAP206, MNS1,
EFHB, CIMIP2A, EFCAB6, PAFAH1B1, TEKTIP1, TEKT3

GO term: cytoplasmic microtubule
Any microtubule in the cytoplasm of a cell.
Identifier: GO:0005881
Parent terms: is a microtubule; part of cytoplasm
Child terms with annotated genes: astral microtubule (5); axonemal microtubule (53)
